Relations of Homo sapiens SERPINF1 in curated interaction databases, through Pathway Commons

SERPINF1 interacts with AGPAT1 (BioGRID) [PMID 33961781]; AMTN (BioGRID) [PMID 33961781]; BAAT (BioGRID) [PMID 33961781]; CCDC6 (BioGRID) [PMID 35384245]; CCL3 (BioGRID) [PMID 33961781]; CSNK2A1 (HPRD) [PMID 16322471]; EPM2AIP1 (IntAct/BioGRID) [PMID 25416956, 25910212, 32296183]; HPN (BioGRID) [PMID 33961781]; HSPA5 (IntAct/BioGRID) [PMID 28514442, 33961781]; IMPACT (IntAct/BioGRID) [PMID 32296183]; KDR (BioGRID) [PMID 16901919]; KLHL8 (IntAct/BioGRID) [PMID 28514442, 33961781]; L3MBTL2 (IntAct/BioGRID) [PMID 28514442, 33961781]; LLCFC1 (BioGRID) [PMID 33961781]; LRP6 (BioGRID) [PMID 21576363]; MAPT (IntAct) [PMID 32812023]; MBNL1 (BioGRID) [PMID 33961781]; MLH1 (IntAct/BioGRID) [PMID 20706999]; MMP19 (BioGRID) [PMID 33961781]; MYOC (BioGRID/HPRD) [PMID 16289162]; NEDD4L (BioGRID) [PMID 19953087]; PCM1 (BioGRID) [PMID 35384245]; PCNA (IntAct) [PMID 26030842]; PDGFRA (BioGRID) [PMID 33961781]; PHF11 (BioGRID) [PMID 33961781].
SERPINF1 interacts with PNPLA2 (BioGRID) [PMID 17032652, 18191271]; PTPN11 (IntAct/BioGRID) [PMID 27229929]; RET (IntAct/BioGRID) [PMID 35384245]; SCGB2A2 (BioGRID) [PMID 33961781]; SERPINA6 (BioGRID) [PMID 26186194, 33961781]; SGTB (IntAct/BioGRID) [PMID 32296183]; SOX2 (BioGRID) [PMID 34732716]; SSUH2 (BioGRID) [PMID 33961781]; ST14 (BioGRID) [PMID 33961781]; TMEM25 (BioGRID) [PMID 26186194, 33961781]; TMPRSS13 (BioGRID) [PMID 33961781]; TP63 (BIND) [PMID 15856012]; TP73 (BIND) [PMID 15856012]; TUBA4A (IntAct/BioGRID) [PMID 28514442]; UBE2U (BioGRID) [PMID 33961781]; WDR5 (BioGRID) [PMID 33022573].